Organism: Homo sapiens
Source: Probes & Drugs

Targets (4):
- MAPK1 (mitogen-activated protein kinase 1): biochemical pActivity 4.85
- AMPC: biochemical pActivity 4.65
- KDM4E (lysine demethylase 4E): biochemical pActivity 4.5
- ALDH1A1 (aldehyde dehydrogenase 1 family member A1): biochemical pActivity 4.55

Compound: WAY-278678
